serotonin receptor signaling pathway
Macaca mulatta, Gene Ontology annotations

The series of molecular signals generated as a consequence of a serotonin receptor binding to one of its physiological ligands.

Identifier: GO:0007210
Synonyms: serotonin receptor signalling pathway
Parent terms: is a signal transduction; part of cellular response to dopamine
Child terms with annotated genes: adenylate cyclase-activating serotonin receptor signaling pathway (5); serotonin-gated cation-selective signaling pathway (5)
Aspect: biological process
Evidence codes: IBA biological aspect of ancestor; IEA electronic annotation

Genes annotated directly (3):
- HTR2A (5-hydroxytryptamine receptor 2A): involved in, IBA
- HTR2B (5-hydroxytryptamine receptor 2B): involved in, IBA
- HTR2C (5-hydroxytryptamine receptor 2C): involved in, IBA

Genes annotated directly: involved in, IEA (6):
A0A1D5QXE5, HTR1A, HTR3A, HTR3B, HTR3C, HTR3E

Further genes annotated to more specific terms (5):
ADCY6, HTR6, HTR7, HTR4, LOC694289
